Organism: Dictyostelium discoideum
Source: Gene Ontology annotations
Aspect: biological process
Evidence codes: IBA biological aspect of ancestor; IEA electronic annotation

Genes annotated directly (5):
- DDB_G0277479 (hypothetical protein): involved in, IBA
- nat10 (hypothetical protein): involved in, IEA
- dimt1l (dimethyladenosine transferase): involved in, IEA
- DDB_G0286199 (hypothetical protein): involved in, IEA
- DDB_G0275919 (hypothetical protein): involved in, IBA

Further genes annotated to more specific terms (28):
DDB_G0267822, DDB_G0267872, DDB_G0269676, DDB_G0269722, DDB_G0271796, DDB_G0273417, DDB_G0273547, DDB_G0277359, DDB_G0279755, DDB_G0280463, DDB_G0281097, DDB_G0282549, DDB_G0282961, DDB_G0283949, DDB_G0284343, DDB_G0285543, DDB_G0288255, DDB_G0290553, DDB_G0291740, emg1, fbl, fsjB, fsjC, nol1, nola1,
nola2, nola3, nola4

GO term: rRNA modification
The covalent alteration of one or more nucleotides within an rRNA molecule to produce an rRNA molecule with a sequence that differs from that coded genetically.
Identifier: GO:0000154
Parent terms: is a rRNA processing; is a RNA modification
Child terms with annotated genes: rRNA pseudouridine synthesis (11); rRNA methylation (21); rRNA acetylation (1)
